Organism: Homo sapiens
Source: miEAA, miRTarBase mature

microRNAs (16):
hsa-miR-4667-3p hsa-miR-378a-3p hsa-miR-5002-3p hsa-miR-744-5p hsa-miR-10a-5p hsa-miR-103a-3p hsa-miR-3688-5p hsa-miR-891a-3p hsa-miR-885-3p hsa-miR-4641 hsa-miR-7113-3p hsa-miR-6793-3p hsa-miR-4469 hsa-miR-1470 hsa-miR-7155-3p hsa-miR-339-5p

microRNA set: DVL1
